Organism: Homo sapiens
Source: Harmonizome dataset Rummagene Transcription Factor Associations 2026
Set type: transcription factor
Association: gene-transcription factor associations from automated text-mining of biomedical literature
Measurement: association by text-mining

Genes (1512):
AAMDC, ABCA3, ABCA7, ABCB10, ABCD1, ABHD12, ABLIM1, ABO, ACAA2, ACAD8, ACAP1, ACAT2, ACCS, ACP5, ACSF2, ACSL4, ACSS2, ACTB, ACTN1, ACTN4, ACTR6, ACVR2B, ADAMTS17, ADAT2, ADCY3,
ADCY6, ADGRA2, ADGRG1, AFAP1L1, AFAP1L2, AFF2, AGAP1, AGPAT1, AHNAK, AIF1, AK4, AKAP13, AKNA, AKT2, AKT3, ALCAM, ALDH1A2, ALDH3A2, ALDH3B1, ALDOA, ALDOC, ALG10B, ALPK1, AMD1, AMPD2,
ANGPTL6, ANK2, ANK3, ANKRD36B, ANPEP, ANXA1, ANXA11, ANXA6, AP1M2, AP2M1, APBA2, APBB1IP, APBB2, APLP1, APOBEC3F, APOBR, APOL1, APOL3, AQP1, ARHGAP22, ARHGAP24, ARHGAP26, ARHGAP29, ARHGEF7, ARHGEF9,
ARID3A, ARID3B, ARID5A, ARID5B, ARL15, ARMC3, ARPC1B, ARRDC4, ASAP3, ASB16, ASPM, ATAD2, ATAD5, ATF2, ATL3, ATOSB, ATP11A, ATP13A2, ATP1B3, ATP23, ATP2B1, ATP5MJ, ATP6V0A4, ATP6V1C1, ATXN1,
AVPR1A, AXIN1, AZU1, B4GALT6, BACE1, BAG1, BAHCC1, BAHD1, BASP1, BATF, BBLN, BBOF1, BCAN, BCL2A1, BDNF, BEX3, BFSP1, BICD2, BIN1, BIN2, BMP10, BNIP3, BPI, BRCA2, BRPF3,
BST1, BTBD19, BTF3L4, BTLA, BTN3A2, C11orf21, C11orf87, C12orf57, C12orf75, C16orf54, C18orf54, C19orf38, C1orf116, C1orf162, C20orf203, C22orf39, C2orf69, C3orf52, C5AR1, C5AR2, C5orf24, C6orf47, C8G, CA11, CABLES1,
CABP4, CABP5, CALB2, CALHM6, CALM2, CAMK2D, CAPN7, CARD16, CARD19, CARMIL1, CASD1, CASP1, CAV1, CAV2, CBFB, CBX3, CBX6, CBX8, CC2D1A, CCDC107, CCDC117, CCDC122, CCDC126, CCDC14, CCDC175,
CCDC24, CCDC3, CCDC57, CCDC69, CCDC8, CCDC85C, CCDC88B, CCDC9, CCN2, CCNB2, CCND2, CCND3, CCNJ, CCS, CCSER2, CD109, CD151, CD1D, CD200R1, CD244, CD274, CD28, CD300A, CD37, CD68,
CD7, CD96, CDC42BPA, CDC42EP3, CDH23, CDH6, CDHR1, CDIP1, CDK1, CDK14, CDK2AP1, CDKN2D, CEBPG, CELSR2, CENPC, CEP192, CEP76, CEP85L, CFAP20, CFH, CHIC1, CHN1, CHRNE, CHST10, CHST11,
CHST12, CHST13, CHST15, CHST2, CHST8, CIC, CIDEB, CILK1, CIP2A, CISH, CKAP2, CKAP4, CKMT2, CLC, CLCC1, CLCN4, CLCN5, CLCNKA, CLEC12A, CLEC12B, CLEC1B, CLEC5A, CLGN, CLU, CMTM2,
CNIH1, CNN1, CNOT7, CNTNAP2, COG5, COL11A1, COL1A1, COL1A2, COL23A1, COL4A1, COL4A2, COL4A5, COL6A3, COLEC12, COP1, COPE, COQ4, CPEB2, CPNE4, CPNE5, CPNE8, CPOX, CR1, CRACD, CREB3,
CREB3L1, CREB5, CRIM1, CRISPLD1, CRYZ, CSF3R, CSRNP1, CST7, CTIF, CTNS, CTPS2, CTSS, CUL1, CYB561A3, CYB5D2, CYB5R3, CYYR1, DACH1, DAG1, DBI, DBN1, DBNL, DCAF16, DDAH2, DDHD1,
DDHD2, DDIT4L, DEDD2, DEK, DENND2B, DENND3, DEPP1, DGAT2, DGKH, DGLUCY, DHCR7, DHRS11, DHX38, DIAPH2, DMD, DMXL2, DNAJB2, DNAJB6, DOCK1, DOCK11, DOCK4, DOCK6, DOK2, DOP1A, DOP1B,
DPY19L4, DPYD, DRAP1, DSN1, DSTN, DTNA, DUSP16, DUSP19, DUSP5, DUSP6, DYNLT4, DYSF, DZIP1, E2F7, E2F8, EBF3, EBP, ECE1, ECSCR, EDIL3, EEA1, EEIG2, EFEMP2, EFS, EGFL6,
EGLN1, EHBP1, EI24, EIF1AX, ELANE, ELAPOR2, ELMOD2, EMD, EMILIN1, EMP3, ENPP4, ENTPD1, ENTREP3, EOLA1, EPB41L2, EPB41L4A, EPDR1, EPHA5, EPHB3, EPN2, EPS8, ERBB4, ERN1, ESR2, ETS1,
EVI2B, EVL, EXOC6B, EYA4, EZH2, F2RL3, FABP3, FADS1, FADS2, FAHD2B, FAM110B, FAM161A, FAM162A, FAM171A1, FAM194C, FAM20A, FAM3A, FAM43A, FAM53C, FAM91A1, FANCL, FARP1, FAT4, FBN2, FBXL15,
FBXL4, FBXO21, FBXO32, FCGRT, FCHO2, FCN1, FDFT1, FDPS, FERMT2, FGF11, FGF2, FHDC1, FHL1, FHL2, FILIP1L, FIRRM, FKBP3, FKBP8, FLII, FLNA, FMNL1, FN1, FNDC4, FOLR1, FOSL1,
FOSL2, FRAS1, FREM1, FRMD8, FRRS1, FRYL, FRZB, FSCN1, FSTL1, FTO, FUNDC2, FXYD1, FXYD5, FXYD7, FZD3, FZD6, G2E3, G6PD, GAB2, GABBR1, GABBR2, GALC, GALNT12, GALNT2, GAPDH,
GAS2L3, GAS7, GATA1, GBE1, GCKR, GCNT1, GCNT2, GCNT4, GCOM1, GDA, GDPD5, GFI1B, GFRA1, GGT1, GGT7, GGTA1, GINM1, GJA1, GLIPR1, GLIS3, GLOD4, GLOD5, GLRX3, GLT1D1, GLUD2,
GLUL, GM2A, GMPS, GNA11, GNAI1, GOLGA2, GOLGA8R, GP6, GP9, GPANK1, GPAT3, GPCPD1, GPI, GPR155, GPR158, GPR160, GPR176, GPSM3, GPX1, GPX3, GPX4, GRIK3, GRIK4, GRIK5, GRIPAP1,
GRK3, GRM3, GSN, GSTA1, GSTA2, GSTA4, GSTK1, GSTM5, GSTT1, GTPBP2, GUCY1A1, GXYLT1, H2AZ1, H3C1, H4C1, H6PD, HABP4, HAUS2, HAUS6, HBA1, HBA2, HBD, HBE1, HBG1, HBG2,
HBQ1, HCFC1, HCN1, HCN3, HDAC6, HDAC7, HDC, HDHD3, HEATR4, HEPH, HERC3, HEXB, HEXIM1, HFE, HGSNAT, HID1, HJURP, HJV, HLA-A, HLA-B, HLA-C, HLA-E, HLA-F, HLTF, HMGB2,
HNRNPDL, HPRT1, HPS1, HS2ST1, HSBP1, HSD17B11, HSD17B12, HSD17B14, HSPA2, HSPB8, HSPG2, HYAL2, HYAL3, HYI, HYLS1, ICA1, IER5L, IFI30, IFIT1B, IGFBP3, IGSF11, IGSF3, IGSF6, IKBIP, IL16,
IL17RE, IL18BP, IL18RAP, IL21R, IL27RA, IL2RB, IL32, IL4R, ILDR2, INF2, INHA, INHBA, INPP5D, INSIG1, INSYN2A, IPCEF1, IQGAP1, IRAG1, IRAK3, IRF9, IRX3, ISCA1, ISG20, ITGA11, ITGA2,
ITGA2B, ITGA5, ITGA6, ITGA9, ITGB1BP2, ITPKB, ITPRID2, IVNS1ABP, JAG1, JAML, JCAD, JSRP1, JUND, JUP, KANK1, KANTR, KAT2B, KATNB1, KATNBL1, KAZN, KBTBD11, KCNA3, KCNAB2, KCNC2, KCND2,
KCND3, KCNK6, KCNMB4, KCNN3, KCNQ4, KDR, KDSR, KIAA1549, KIAA1958, KIF19, KIF26B, KIF2A, KIF5A, KITLG, KLC4, KLF12, KLHL5, KRT18, LACTB, LACTB2, LAMP2, LAPTM4B, LAPTM5, LARGE1, LARP6,
LAT, LAT2, LBH, LCP2, LDB3, LDHA, LDLR, LDLRAD3, LDLRAP1, LEF1, LEFTY1, LEFTY2, LGALS12, LGALS3BP, LGI4, LIMD2, LIN7A, LIN7C, LIN9, LIPE, LIPH, LMNA, LMO2, LMTK3, LNX1,
LOXHD1, LPCAT2, LPIN1, LPIN2, LRBA, LRIG1, LRP10, LRP4, LRRC10, LRRC25, LRRC32, LRRC4, LRRC57, LRRCC1, LRRK1, LRRK2, LRRN2, LRRN4, LRRTM4, LSAMP, LSP1, LSR, LSS, LTA4H, LTBP2,
LURAP1L, LXN, LY6G6F, LYL1, LYPLA1, LYZ, MAB21L2, MACC1, MADD, MAEL, MAF, MAGEA11, MAGED1, MAGI2, MAGIX, MAML2, MAP1A, MAP3K8, MAP4K1, MAPK11, MAPK12, MAPK13, MAPK3, MAPKAPK2, MARCHF4,
MARCKS, MAST3, MBNL3, MCL1, MDFIC, MDK, ME1, MED12L, MED16, MED26, MEIS2, MERTK, METTL15, METTL9, MFGE8, MFSD2B, MFSD6, MGAT3, MGAT5B, MGST2, MICA, MICOS10, MID1IP1, MIEF2, MIER3,
MIF, MIGA2, MINPP1, MISO1, MLLT3, MMD, MMP1, MMP15, MMP24OS, MOAP1, MOB2, MOB3B, MOB3C, MOV10, MPDU1, MPHOSPH9, MPL, MPO, MPP7, MPPED2, MPRIP, MPST, MPZL1, MRC2, MRPL28,
MRPL41, MRPS14, MRTFA, MSI2, MSMO1, MSN, MTA3, MTAP, MTBP, MTCL1, MTHFD2, MTHFR, MTMR11, MUC1, MVD, MVK, MVP, MXRA8, MYBL1, MYBPH, MYBPHL, MYC, MYCT1, MYH9, MYL4,
MYL9, MYLK3, MYO10, MYO18A, MYO19, MYO1G, MYO6, MYOM1, MYZAP, N4BP2, NABP1, NAMPT, NAPA, NAT9, NAV2, NBAS, NBPF3, NCAM1, NCF2, NCF4, NCOR2, NCR1, NDFIP2, NDRG2, NDST1,
NDUFA13, NDUFB9, NEB, NECAB3, NEDD1, NEDD4L, NEDD9, NEK2, NEK3, NEMP1, NES, NFAM1, NFATC4, NFE2, NFIL3, NHERF1, NHLRC3, NIBAN1, NIBAN2, NID2, NIPAL3, NIPSNAP1, NKG7, NLGN2, NLRC3,
NLRC4, NLRC5, NOD2, NOTCH3, NOVA1, NPC1L1, NPR3, NR6A1, NREP, NRG1, NRIP3, NRROS, NRSN2, NSDHL, NSMCE1, NT5C2, NT5E, NUCB1, NUDT19, NUDT21, NUMBL, NUP50, NUP54, NUP58, NUTM2D,
NXT2, NYNRIN, OAT, OBSL1, OCIAD2, ODAD1, OFD1, OGDH, OLFM4, OLFML2A, OLR1, OPHN1, OPLAH, OR1J4, ORAI2, ORC3, OSBP2, OSBPL1A, OTUD5, P4HA2, PABPC4L, PADI4, PAM, PANK3, PANX1,
PANX2, PAPPA, PAPSS2, PARP4, PARP8, PARPBP, PARVB, PATL1, PATL2, PBXIP1, PCBP2, PCDH10, PCDH20, PCDH7, PCYOX1L, PCYT2, PDCD6IP, PDE11A, PDE2A, PDE7A, PDE8B, PDGFB, PDIA5, PDLIM7, PDP2,
PDS5B, PDZK1IP1, PECAM1, PELO, PF4, PF4V1, PGD, PGF, PGLYRP1, PGM1, PHACTR1, PHACTR2, PHACTR3, PHAF1, PHETA1, PHF23, PHF6, PHKA1, PIEZO1, PIGK, PIK3AP1, PILRA, PIM1, PIM2, PIP4P1,
PITPNC1, PKIA, PKIG, PKM, PLA2G6, PLA2G7, PLBD1, PLCD3, PLCG2, PLCL1, PLD1, PLEKHA3, PLEKHA6, PLEKHA7, PLEKHF1, PLEKHO1, PLEKHO2, PLP2, PLPPR3, PLSCR4, PLXNA3, PLXNC1, PMPCB, PNCK, PNKD,
PNMA1, PNP, PNPLA3, PNPLA7, PNPO, POFUT2, POFUT3, POGK, POLD4, POLR2E, POLR2L, POLR3A, POMT1, POMT2, POTEE, POTEJ, POU2F1, PPARD, PPARG, PPCDC, PPID, PPIE, PPIL4, PPM1H, PPM1K,
PPP1CC, PPP1R12C, PPP1R14A, PPP1R16B, PPP1R3B, PPP3CA, PPP4R1, PPP6R1, PRAM1, PRDM1, PRDX2, PRDX5, PRICKLE2, PRKAR1B, PRKCI, PRKCQ, PRKD3, PRKG1, PRMT2IP, PRMT7, PROCR, PROKR1, PRR11, PRR29, PRTG,
PRTN3, PRXL2A, PSAT1, PSD4, PSMB9, PSRC1, PSTPIP1, PTAFR, PTCH1, PTGDR, PTGDR2, PTGIR, PTGS1, PTH2, PTK2B, PTP4A1, PTPA, PTPN22, PTPN6, PTPRC, PTPRF, PTTG1, PXDN, PYCR2, QPRT,
QSER1, RAB23, RAB24, RAB30, RAB37, RAB3D, RAB8B, RAB9B, RABAC1, RABGAP1L, RAC2, RAD18, RAMP1, RAPGEF5, RASGEF1A, RASSF2, RASSF5, RBAK, RBCK1, RBM43, RBMS1, RBMS3, RBPMS2, RCAN3, RDH10,
RDH13, RDX, RECQL5, REEP5, RFTN1, RFX1, RGCC, RGL1, RGS12, RGS18, RGS3, RHBDL3, RHCE, RHOBTB2, RHOBTB3, RHOC, RHOU, RIMKLB, RIN3, RINL, RMND5B, RND1, RNF19B, RNF208, RNF213,
RNF215, RNF217, RNF38, RNFT1, RNPEP, ROGDI, RPN1, RPS13, RPS24, RPS6KA3, RPS6KA5, RPS6KC1, RSL24D1, RSPH1, RSPH9, RTF1, RTKN2, RTL8B, RTN2, RTN4, RUBCN, RUFY1, RUFY3, RUFY4, RUNX1,
RXRA, RYBP, RYR3, S100A13, S100A4, S100A6, S100B, SACK1F, SAMD1, SAMD8, SAMSN1, SASH1, SATB2, SAXO6, SBF2, SBNO2, SCAMP5, SCARB1, SCART1, SCYL1, SDC4, SDF2L1, SEC11C, SEC14L2, SEC14L5,
SEL1L3, SELPLG, SEMA3E, SEMA4B, SEMA5A, SEMA6A, SEMA7A, SEPTIN11, SEPTIN5, SERPINB1, SERPINE1, SERPING1, SETD9, SH2B2, SH2D2A, SH3BGRL3, SH3GL1, SH3GL3, SH3GLB1, SH3KBP1, SH3PXD2B, SH3RF1, SH3TC2, SHC1, SHPK,
SIAE, SIDT2, SIGLEC11, SIGLEC12, SIGLEC16, SIGLEC5, SIK1, SIK3, SLA2, SLC10A3, SLC16A7, SLC18A3, SLC22A17, SLC25A1, SLC25A15, SLC25A23, SLC25A24, SLC25A30, SLC27A4, SLC28A3, SLC29A2, SLC2A11, SLC2A13, SLC30A2, SLC38A5,
SLC39A10, SLC39A3, SLC39A7, SLC44A1, SLC46A3, SLC50A1, SLC5A10, SLC67A1, SLC68A1, SLC6A11, SLC6A15, SLC6A4, SLC6A8, SLC7A5, SLC8A3, SLC9A6, SLF2, SLITRK4, SLX4, SMAD1, SMAD5, SMC2, SMC4, SMC5, SMCHD1,
SMIM1, SMIM8, SMOX, SMTN, SNAPC1, SNCA, SNPH, SNRPB2, SNTA1, SNX4, SOCS3, SORT1, SOS2, SOX18, SP6, SP8, SPANXN4, SPATA13, SPATA7, SPATS2, SPDYC, SPIN1, SPINT2, SPN, SPNS2,
SPOCD1, SPRYD3, SPSB4, SPTAN1, SQOR, SRC, SREBF1, SREBF2, SRL, SSH2, ST3GAL4, ST6GALNAC4, STAB1, STARD13, STARD4, STARD8, STAT3, STEAP3, STMN1, STMN3, STS, STUM, STX1A, STXBP1, SULT1C4,
SURF4, SUSD3, SV2A, SWI5, SYNE1, SYNE2, SYNM, SYPL1, TACC2, TAFA2, TAGAP, TAL1, TAOK1, TAP2, TBC1D10B, TBC1D13, TBC1D17, TBC1D4, TBC1D8, TBX18, TBX3, TCEAL3, TCHH, TDRKH, TECTA,
TENM1, TEP1, TESC, TET1, TFAM, TFAP2B, TFEC, TFR2, TGM2, TGM5, THAP12, THRB, TIAM2, TIFA, TK2, TKFC, TLE1, TLN2, TM7SF2, TM9SF3, TMEM106C, TMEM116, TMEM117, TMEM128, TMEM135,
TMEM150C, TMEM164, TMEM170B, TMEM233, TMEM41B, TMEM44, TMEM63A, TMEM67, TMEM71, TMPRSS13, TMSB15A, TMSB4Y, TMX3, TNFAIP8, TNFRSF11A, TNFRSF1B, TNFSF10, TNFSF13B, TNFSF4, TNK2, TNNI3, TNNT1, TNRC6C, TNS1, TNXB,
TOMM40L, TOPBP1, TPI1, TPM1, TPM2, TPM4, TPSAB1, TRAF1, TRAFD1, TRAM2, TRIM10, TRIM15, TRIM35, TRIM38, TRIM41, TRIM58, TRIM66, TRIM67, TRPS1, TRPT1, TRPV2, TRUB2, TSC22D3, TSC22D4, TSEN15,
TSHZ3, TSN, TSPAN12, TSPAN32, TSPAN33, TSPYL2, TST, TTC39B, TTC39C, TTF1, TTL, TTLL1, TTLL7, TTN, TTYH3, TUBA1A, TUBA1C, TUBA4A, TUBAL3, TUBB1, TUBB3, TXNDC12, TXNL4B, TYROBP, UACA,
UBAC1, UBE2I, UBN2, UBOX5, UBR7, UBXN11, UBXN6, UCP2, UNC13A, UNC79, UROD, USF1, USP1, USP20, UTRN, VANGL2, VASH1, VAV3, VCAM1, VCAN, VDR, VEGFA, VIL1, VMA21, VMP1,
VPS37C, VRK1, VSIR, VWA1, VWA3B, VWA8, VWF, WASF3, WBP2, WDFY2, WDHD1, WDR76, WFDC1, WHR1, WIPI1, WNT11, WRNIP1, XPO1, XPOT, XRCC4, XYLT2, YEATS4, YIF1A, YIF1B, ZBED11,
ZC3H14, ZC3H4, ZC3HAV1, ZCCHC14, ZDHHC20, ZER1, ZFP14, ZFP3, ZFP57, ZFP69B, ZFP90, ZFPM1, ZFYVE21, ZFYVE9, ZGRF1, ZHX3, ZMAT5, ZMYND11, ZNF124, ZNF132, ZNF136, ZNF141, ZNF221, ZNF254, ZNF28,
ZNF346, ZNF347, ZNF354B, ZNF385B, ZNF395, ZNF43, ZNF433, ZNF506, ZNF563, ZNF584, ZNF595, ZNF611, ZNF639, ZNF668, ZNF670, ZNF672, ZNF677, ZNF678, ZNF680, ZNF704, ZNF711, ZNF730, ZNF766, ZNF768, ZNF771,
ZNF827, ZNF836, ZNF84, ZNF850, ZNF875, ZNF91, ZNF92, ZNF93, ZSCAN12, ZSCAN23, ZWILCH, ZYX

Set: PMC8190596-mmc2.xlsx-RUNX1_mut-RUNX1_mut_RUNX1
Study: PMC8190596
